Organism: Homo sapiens
Source: miEAA, miRPathDB WikiPathways mature

microRNAs (54):
- hsa-miR-200c-3p
- hsa-miR-29a-3p
- hsa-miR-126-3p
- hsa-miR-5581-3p
- hsa-miR-206
- hsa-miR-7109-3p
- hsa-miR-7156-5p
- hsa-miR-422a
- hsa-miR-200b-3p
- hsa-miR-6816-3p
- hsa-miR-184
- hsa-miR-518c-5p
- hsa-miR-22-3p
- hsa-miR-2054
- hsa-miR-543
- hsa-miR-16-1-3p
- hsa-miR-4753-5p
- hsa-miR-8083
- hsa-miR-101-3p
- hsa-miR-133a-5p
- hsa-miR-29b-3p
- hsa-miR-542-3p
- hsa-miR-146a-5p
- hsa-miR-708-5p
- hsa-miR-7-5p
- hsa-miR-139-5p
- hsa-miR-451a
- hsa-miR-33b-3p
- hsa-miR-625-3p
- hsa-miR-21-5p
- hsa-miR-221-3p
- hsa-miR-2117
- hsa-miR-4682
- hsa-miR-125b-5p
- hsa-miR-490-5p
- hsa-miR-124-5p
- hsa-miR-10b-5p
- hsa-miR-143-3p
- hsa-miR-4804-3p
- hsa-miR-4273
- hsa-miR-29b-1-5p
- hsa-miR-6824-3p
- hsa-miR-371b-3p
- hsa-miR-196b-5p
- hsa-miR-582-5p
- hsa-miR-155-5p
- hsa-miR-6764-3p
- hsa-miR-4720-3p
- hsa-miR-124-3p
- hsa-miR-125a-5p
- hsa-miR-203a-5p
- hsa-miR-133b
- hsa-miR-29c-3p
- hsa-miR-101-5p

microRNA set: Neural Crest Cell Migration during Development
